Organism: Dictyostelium discoideum
Source: Gene Ontology annotations
Aspect: cellular component
Evidence codes: IBA biological aspect of ancestor; IEA electronic annotation

Genes annotated directly (2):
- DDB_G0289573 (hypothetical protein): part of, IBA; IEA
- DDB_G0287951 (hypothetical protein): part of, IBA

GO term: DUBm complex
A protein complex that forms part of SAGA-type complexes SAGA and SLIK, and mediates deubiquitination of histone H2B. In S. cerevisiae, the DUBm consists of the proteins Ubp8p, Sgf11p, Sus1p, and Sgf73p.
Identifier: GO:0071819
Synonyms: deubiquitinating module; deubiquitination module
Parent terms: is a nuclear protein-containing complex
